Gene list: ACLY
Species: Homo sapiens
Database: Harmonizome dataset NURSA Protein-Protein Interactions
Description: ATP citrate lyase. ATP citrate lyase is the primary enzyme responsible for the synthesis of cytosolic acetyl-CoA in many tissues. The enzyme is a tetramer (relative molecular weight approximately 440,000) of apparently identical subunits. It catalyzes the formation of acetyl-CoA and oxaloacetate from citrate and CoA with a concomitant hydrolysis of ATP to ADP and phosphate. The product, acetyl-CoA, serves several important biosynthetic pathways, including lipogenesis and cholesterogenesis. In nervous tissue, ATP citrate-lyase may be involved in the biosynthesis of acetylcholine. Multiple transcript variants encoding distinct isoforms have been identified for this gene. [provided by RefSeq, Dec 2014] (NCBI Entrez Gene Database, 47)
Link: http://www.ncbi.nlm.nih.gov/gene/47
Set type: interacting protein
Association: protein-protein associations by co-occurrence of proteins in complexes recovered using IP-MS
Measurement: protein complex by immuno-precipitation followed by mass spectrometry

Genes (12):
- MEF2A (myocyte enhancer factor 2A)
- INF2 (inverted formin 2)
- ACTA2 (actin alpha 2, smooth muscle)
- SRA1 (steroid receptor RNA activator 1)
- ANLN (anillin, actin binding protein)
- QARS
- DOCK5 (dedicator of cytokinesis 5)
- AFG3L2 (AFG3 like matrix AAA peptidase subunit 2)
- CDT1 (chromatin licensing and DNA replication factor 1)
- GMNN (geminin DNA replication inhibitor)
- EXOSC3 (exosome component 3)
- HIRA (histone cell cycle regulator)
